Organism: Homo sapiens
Source: Probes & Drugs

Targets (7):
- IMPA1 (inositol monophosphatase 1): biochemical pActivity 4.8
- KDM4E (lysine demethylase 4E): biochemical pActivity 4.4
- KMT2A (lysine methyltransferase 2A): biochemical pActivity 4.4
- MAPK1 (mitogen-activated protein kinase 1): biochemical pActivity 4.75
- MAPT (microtubule associated protein tau): biochemical pActivity 4.6
- PHKA2 (phosphorylase kinase regulatory subunit alpha 2): biochemical pActivity 4.6
- TP53 (tumor protein p53): biochemical pActivity 7.1

Compound: PD232757
